# polyprenyldihydroxybenzoate methyltransferase activity

Organism: Xenopus tropicalis
Source: Gene Ontology annotations
Aspect: molecular function
Evidence codes: IBA biological aspect of ancestor; IEA electronic annotation

Catalysis of the reaction: a 3,4-dihydroxy-5-all-trans-polyprenylbenzoate + S-adenosyl-L-methionine = a 3-methoxy,4-hydroxy-5-all-trans-polyprenylbenzoate + S-adenosyl-L-homocysteine + H+.

Genes annotated directly (2):
- coq3 (coenzyme Q3 methyltransferase): enables, IEA
- gxylt1 (glucoside xylosyltransferase 1): enables, IBA

Identifier: GO:0010420
Synonyms: 3,4-dihydroxy-5-polyprenylbenzoic acid O-methyltransferase activity
Parent terms: is a S-adenosylmethionine-dependent methyltransferase activity
